Transcription factor: BAHD1 (bromo adjacent homology domain containing 1)
Species: Homo sapiens
Database: TransmiR v3, ChIP-seq

Level 1: binding at a predicted promoter (2):
hsa-mir-10396a, hsa-mir-3648-2

Level 2: binding at a promoter supported by high-throughput data (2):
- hsa-mir-4461
- hsa-mir-4485
